protein localization to lysosome (GO:0061462)
Drosophila melanogaster, FlyEnrichr library GO Biological Process GeneRIF

Set type: genes linked to the term through PubMed papers that mention both

Genes (20):
- Mitf (mitf)
- Rab14 (Rab14)
- Hsp22 (Heat shock protein 22)
- Vha13 (Vacuolar H[+] ATPase 13kD subunit)
- grk (gurken)
- Atg17 (Autophagy-related 17)
- Cbl (Cbl proto-oncogene)
- Atg1 (Autophagy-related 1)
- N (Notch)
- Rab11 (Rab11)
- Pi3K92E (Phosphatidylinositol 3-kinase 92E)
- Klp98A (Kinesin-like protein at 98A)
- ref(2)P (refractory to sigma P)
- Rbsn-5 (Rabenosyn-5)
- scrib (scribble)
- hook (hook)
- Hrs (Hepatocyte growth factor regulated tyrosine kinase substrate)
- cathD (cathepsin D)
- Lerp (lysosomal enzyme receptor protein)
- Vha16-1 (Vacuolar H[+] ATPase 16kD subunit 1)
